Gene list: Intracranial arteriovenous malformation
Species: Homo sapiens
Database: Enrichr library Rare Diseases GeneRIF Gene Lists
Set type: genes associated with a disease
Resource: https://www.ncbi.nlm.nih.gov/gene/about-generif

Genes (58):
STARD13 EPHB4 ITGAV RMND5A NOTCH3 THBS1 TP53 RBBP8 PDGFRB ANGPTL4 ITGB8 APOE BDNF IL1B MIF ITGB1 F2 NFE2L2 EDN1 EML1 NOS1AP PDGFB RASA1 STAT1 KRIT1
COL3A1 LTBP2 PLOD2 CNNM2 IL1A KRAS HSPG2 PDCD10 ITGB3 PDGFA SOX17 VEGFA F5 CDKN2B-AS1 IL1RN MMP9 ENG PTEN EFNB2 TGFBR2 MYB NOTCH1 CCM2 COL1A1 IL6
ACVRL1 MMP3 TNF ITGB5 STAT3 IL17A NOTCH4 PDGFD
